# Plcxd2

Organism: Mus musculus
Source: miEAA, NPInter mature

microRNAs (6):
mmu-miR-25-3p mmu-miR-32-5p mmu-miR-363-3p mmu-miR-367-3p mmu-miR-92a-3p mmu-miR-92b-3p
